Gene list: ZNF148 human tf ARCHS4 coexpression
Species: Homo sapiens
Database: Enrichr library ARCHS4 TFs Coexp
Set type: genes whose expression correlates most with the named gene across public RNA-seq samples
Resource: http://amp.pharm.mssm.edu/archs4

Genes (299):
RICTOR, FBF1, PALM2AKAP2, MTFR1, DST, SNX13, MYCBP2, CEP170, PCDHA3, ATP5PBP5, SETD2, PCF11, SESN1, RP11-460G11.2, PPP1R9A, AC007679.4, GNAI3, SEC23B, BLTP1, GS1-124K5.2, USP33, ASNSD1, XRN1, ZNF140, ZBTB37,
CLHC1, PHF3, TIGD1, RP11-749H20.3, RALGAPA1, BPTF, ZBED6, NAV3, HLTF, ASTN2, CEP350, CYP4F25P, DCTN4, RP11-744K17.8, KLHL14, ZNF57, CCDC186, SECISBP2L, PIK3C2A, CYP4F35P, NSD3, DPY19L1P2, SNX14, CBX5, RAPH1,
SKIC3, ATP2C1, SLC24A2, CNOT10, SRSF6, RALGAPA2, CPLANE1, PDZD9, RPS10P18, HADHAP1, DICER1, RDX, ZNF251, MTERF1, VDAC1P7, LINS1, RPS20P33, NEUROD6, UBE2QL1, LMBR1, RP11-678L1.1, ZNF621, NEMF, FAM13B, PRDM5,
AKR1B1P7, CYB5R4, RLIM, NPSR1, USP34, DMRTC2, SUCLG2P4, RPL21P23, ZNF177, VPS13C, RP11-290L7.3, OGA, AC002429.5, GAN, TCF4, NHSL1, EFCAB5, TRIM49, RPF2P1, TIAM2, STON2, KCNV1, RPAP2, MMAA, ZC3H6,
MYO9A, DZIP1, CSPG4P11, TCFL5, MGA, AC080125.1, CYP46A1, BRD10, RP3-399J4.4, HERC1, ANKRD36C, NDUFB10P2, GARNL3, RGS7BP, PRPSAP2, TRAPPC11, EFCAB7, AC006116.13, FNTA, VCPIP1, PSMC1P12, CYP4F32P, DLGAP2, SPDYE9, FAM185BP,
BIRC6, ZNF700, SETBP1, MAGEE2, AKAP11, MTCO1P18, RPL21P116, TUBB4BP2, ZNF91, KRT18P31, VN1R81P, TTC14, EML1, LNPEP, FAM169BP, MDM4, TRMT9B, CD24P4, RP11-278L15.6, RP11-236P24.1, RPL7P18, ZNF823, RBM26, SKP1P1, EEF1A1P3,
FCF1P2, SLC7A14, ERBIN, RP11-16E23.4, KB-1582A10.1, APC, ZNF286B, LRRC7, CLEC19A, VPS8, REV3L, ASB4, PEX5L, SLC36A1, HCFC2, SMCHD1, N4BP2L2, TFDP2, RP11-60E8.4, AGGF1P8, HSPE1P13, DNAAF9, MMS22L, CPNE4, RP11-115C21.4,
AC133644.3, RAB43P1, GABRA3, GABRG2, KLF4P1, DOK5, CNTNAP3P1, NTRK3, SFT2D2, SERINC1, CHCHD4P5, PRSS51, RP11-710M11.1, CTD-2554C21.2, SKINT1L, CALM2, NDST3, AKAP9, DYNAP, CUL3, RP11-411B10.4, ZNF512, RGS17, LZIC, TRIM4,
AP002962.1, UBE3A, DMXL1, RP2, PCLO, GLRB, ANKRD12, TAOK1, GRIA2, BRWD1, SDHCP2, CCDC144A, ACMSD, KANSL1L, TATDN1P1, SCMH1, SLC44A5, MYT1L, AC004076.7, SETX, ULBP2, JAK2, RNGTT, KMT2A, KRT18P1,
FBXW11P1, DHX36, STAG3L3, AC108868.3, HNRNPA1P76, SCRN1, FAM114A2, AC007906.1, RP11-631M6.3, ASH1L, SRSF9P1, DDI2, FAM117B, RAB30, VN1R85P, RP5-961K14.1, RIMKLB, RP11-51L5.3, GSTM3, VN1R78P, BTBD18, NMT2, LDHAL6CP, VDAC1P3, B3GALNT2,
FRK, B3GALT2, DPYSL2, SCN2A, RUFY3, MTND4P9, ZC4H2, TULP4, SATB2, HMGN1P24, PIK3C3, ATRX, PKD2, DCLRE1C, ARID1B, LHFPL3, PHIP, ITFG1, CAMKV, RFC3, COP1, SMIM8, RBM43P1, BDP1, MAN1A2,
VPS13B, SMIM17, NCOR1, ZNF570, RP4-718P11.1, LRIG2, ANGPTL5, KIF16B, FRMD3, KMT2C, NPIPA5, CCP110, ZNF292, RPSAP18, HTN1, USP47, FGFR1OP2, FSAF1, INTS6, ANOS2P, PHF20L1, GUCY1A2, ZNF280C, UBA6
